# thiomorpholine-carboxylate dehydrogenase activity

Organism: Bos taurus
Source: Gene Ontology annotations
Aspect: molecular function
Evidence codes: IEA electronic annotation

Catalysis of the reaction: NAD(P)+ + thiomorpholine-3-carboxylate = NAD(P)H + 3,4-dehydro-1,4-thiomorpholine-3-carboxylate.

Genes annotated directly (1):
- CRYM (crystallin mu): enables, IEA

Identifier: GO:0047127
Parent terms: is a oxidoreductase activity, acting on the CH-NH group of donors, NAD or NADP as acceptor
